# galectin

Organism: Homo sapiens
Source: Harmonizome dataset GeneRIF Biological Term Annotations
Set type: biological term
Association: gene-biological term associations from literature-supported statements describing functions of genes
Measurement: association by literature curation

Genes (24):
- ATP5F1E (ATP synthase F1 subunit epsilon)
- BCL2 (BCL2 apoptosis regulator)
- DMBT1 (deleted in malignant brain tumors 1)
- FGF21 (fibroblast growth factor 21)
- FGFR1 (fibroblast growth factor receptor 1)
- ID3 (inhibitor of DNA binding 3)
- IFNB1 (interferon beta 1)
- ITGB1 (integrin subunit beta 1)
- KLB (klotho beta)
- LGALS1 (galectin 1)
- LGALS13 (galectin 13)
- LGALS2 (galectin 2)
- LGALS3 (galectin 3)
- LGALS3BP (galectin 3 binding protein)
- LGALS4 (galectin 4)
- LGALS7 (galectin 7)
- LGALS8 (galectin 8)
- LGALS9 (galectin 9)
- LGALSL (galectin like)
- LIMS1 (LIM zinc finger domain containing 1)
- MUC1 (mucin 1, cell surface associated)
- NPPB (natriuretic peptide B)
- RAC1 (Rac family small GTPase 1)
- SLC3A2 (solute carrier family 3 member 2)
